Organism: Rattus norvegicus
Source: Gene Ontology annotations
Aspect: molecular function
Evidence codes: IBA biological aspect of ancestor; IEA electronic annotation; ISO sequence orthology; ISS sequence or structural similarity

Genes annotated directly (3):
- C1qbp (complement C1q binding protein): enables, ISS; ISO
- Uqcc5 (ubiquinol-cytochrome c reductase complex assembly factor 5): enables, ISO
- Guf1 (GTP binding elongation factor GUF1): enables, IBA

Genes annotated directly: enables, IEA; ISO (4):
Mettl17, Oxa1l, Taco1, Tmem223

Further genes annotated to more specific terms (10):
Gtpbp10 Gtpbp6 Malsu1 Mief1 Mpv17l2 Mrm2 Mterf4 Mtg2 Ndufab1 Nsun4

GO term: mitochondrial ribosome binding
Binding to a mitochondrial ribosome.
Identifier: GO:0097177
Parent terms: is a ribosome binding
Child terms with annotated genes: mitochondrial large ribosomal subunit binding (10)
